Organism: Rattus norvegicus
Source: miEAA, miRWalk GO mature

microRNAs (2):
- rno-miR-1-3p
- rno-miR-133a-3p

microRNA set: GO0005272 sodium channel activity
